Organism: Homo sapiens
Source: miEAA, miRTarBase mature

microRNAs (63):
- hsa-miR-501-5p
- hsa-miR-3140-3p
- hsa-miR-1301-3p
- hsa-miR-627-3p
- hsa-miR-219a-1-3p
- hsa-miR-519e-5p
- hsa-miR-507
- hsa-miR-519c-3p
- hsa-miR-3190-3p
- hsa-miR-6077
- hsa-miR-136-5p
- hsa-miR-500a-5p
- hsa-miR-4753-3p
- hsa-miR-1305
- hsa-miR-515-5p
- hsa-miR-107
- hsa-miR-6833-3p
- hsa-miR-571
- hsa-miR-7156-3p
- hsa-miR-5187-3p
- hsa-miR-520c-3p
- hsa-miR-6750-3p
- hsa-miR-520b-3p
- hsa-miR-519a-3p
- hsa-miR-103a-3p
- hsa-miR-450b-5p
- hsa-miR-3667-3p
- hsa-miR-6891-3p
- hsa-miR-106a-3p
- hsa-miR-130b-5p
- hsa-miR-6734-3p
- hsa-miR-3917
- hsa-miR-302e
- hsa-miR-302d-3p
- hsa-miR-302a-3p
- hsa-miR-520a-3p
- hsa-miR-670-3p
- hsa-miR-7114-5p
- hsa-miR-373-3p
- hsa-miR-4768-5p
- hsa-miR-208b-5p
- hsa-miR-629-3p
- hsa-miR-557
- hsa-miR-4427
- hsa-miR-5189-3p
- hsa-miR-520e-3p
- hsa-miR-3680-5p
- hsa-miR-6516-5p
- hsa-miR-5047
- hsa-miR-302b-3p
- hsa-miR-519b-3p
- hsa-miR-8081
- hsa-miR-372-3p
- hsa-miR-7-5p
- hsa-miR-6072
- hsa-miR-6832-3p
- hsa-miR-302c-3p
- hsa-miR-4680-3p
- hsa-miR-520d-3p
- hsa-miR-6809-3p
- hsa-miR-208a-5p
- hsa-miR-6833-5p
- hsa-miR-3680-3p

microRNA set: FAM9C
